Organism: Homo sapiens
Source: Enrichr library Rummagene signatures
Set type: gene sets mined from supplementary tables of open-access papers
Resource: https://rummagene.com/

Labelled down (142):
PSMD7, RAB2A, IMP3, MORF4L2, PIR, XRCC6, MSX2, HIF1A, PSMB10, NFE2L2, SIRT7, GGNBP2, HEYL, IRAK1, SNX6, MNT, MKNK2, PKHD1, HCFC1, LMNA, TRPV4, IARS1, IFITM3, NPNT, PTPN22,
TRAF7, SMARCA4, OVOL1, TCF3, SMO, SNCA, HNRNPR, POLR2A, NR1H4, TUBB4A, SMAD6, MAN1B1, RBM14, TGIF1, ZNF207, PAWR, MAF1, PIWIL2, INSM1, MAP3K5, SFPQ, HAMP, MED1, TBL1X, MCM3,
RNF25, RELA, IFITM1, MYT1L, NFKBIB, SCRT1, HNRNPAB, TFE3, RAB27A, WDR1, USP11, NEUROD1, SRSF8, TNIP1, TRIM9, ZNF704, RUVBL2, MMP2, SYNPO, RAB11B, USP16, TAPBP, PCSK1, ETS1, TRIM32,
IRF5, TMEM203, RNF40, PRKAR1A, TBL1Y, TGIF2, RUNX1, HGS, NOSTRIN, SRCAP, SREBF2, RHOG, MUC1, YAP1, RBM14-RBM4, PIH1D1, S1PR3, YWHAQ, MYO1C, YDJC, IGF2, SMARCC1, RPS2, YTHDF2, SPPL3,
TAF6, ZC3H12A, ZMIZ2, TCIRG1, SKP1, SEMA3E, SPOP, PRKRA, SDF2, SMAD1, FKBP8, MYD88, PRDM16, SSB, SSU72, FLII, PINK1, YLPM1, POLR2H, SAP18, LMO4, OTUD7B, ESRRA, SMARCD1, KCNA3,
TICAM1, WWC1, TRIM38, MECP2, GATA2, TRIM25, KCNS3, SAV1, NUCLEOLIN, PIM1, SIX2, OLFM1, HSPA8, JUN, PSMD2, TACO1, NR5A2

Gene set: PMC6547541-13059 2019 1713 MOESM2 ESM.xlsx-Betw DN-Unnamed 41
Study: PMC6547541
